Gene list: regulation of mononuclear cell proliferation
Species: Homo sapiens
Database: Harmonizome dataset GO Biological Process Annotations 2015
Description: Any process that modulates the frequency, rate or extent of mononuclear cell proliferation. (Gene Ontology, GO_0032944)
Link: http://amigo.geneontology.org/amigo/term/GO:0032944
Set type: biological process

Genes (166):
CDKN1A, ZNHIT1, NCK1, CD1D, CD74, IL15, CTNNB1, CARMIL2, IDO1, VSIG4, AHR, IL18, CD209, IL6ST, TNFSF4, BTLA, IL12RB1, CD81, PRDM1, CD46, MZB1, IFNG, IL5, PELI1, CLCF1,
CBLB, IL13RA1, CD80, HLA-G, GAL, IGF2, CCL5, PTPN22, TNFRSF13B, LILRB1, FGF10, HLA-DMB, FOXP3, PDCD1LG2, CD38, TNFRSF13C, PRKCQ, BCL2, IL2, FADD, PNP, CASP3, RIPK2, TAC1, GPR183,
IL12B, TLR4, NFATC2, CD59, CEBPB, NDFIP1, IL4, CD40, LRRC32, IL6, CLC, SFTPD, TNFRSF14, MIF, ZNF335, GLMN, CD24, ZP4, HES1, AIF1, TGFB1, NCKAP1L, FOXJ1, HLA-DPB1, SYK,
ZAP70, GPAM, IKZF3, ADK, EBI3, ITCH, STAT5A, BCL6, SASH3, VCAM1, IL27, JAK3, ITGAL, IGFBP2, IL7, IL20RB, VAV3, DHPS, CSF1, MEF2C, CCL19, PDE5A, LYN, CD300A, ATM,
VSIR, IRS2, CD55, TNFSF13B, VTCN1, BLM, RC3H1, CD28, TNFRSF21, IL23A, SCGB1A1, EFNB1, STAT5B, TIRAP, CD86, LST1, CD274, IL2RA, CTLA4, TNFSF9, RIPK3, TNFRSF4, IGF1, ERBB2, CORO1A,
SOX11, IRF1, MNDA, DNAJA3, IHH, IL13, SHH, BMP4, ZP3, HLA-E, CHRNB2, IL21, TNFSF18, PTPN6, PAWR, CD3E, BST1, HLA-DPA1, IL10, WNT3A, HHLA2, PTPRC, ADA, SPTA1, NCK2,
BTN2A2, CCR2, IL12A, TRAF6, IL23R, CD276, CARD11, XCL1, TICAM1, PYCARD, PRNP, TMIGD2, IL1B, TACR1, LGALS3, DLG1
